Compound: Apomorphine hydrochloride
Species: Homo sapiens
Database: DSigDB
Evidence: PubChem bioassay activity

Targets (6):
- EHMT2 (euchromatic histone lysine methyltransferase 2): Potency 0.2512 uM
- HPGD (15-hydroxyprostaglandin dehydrogenase): Potency 5.0119 uM
- MAPT (microtubule associated protein tau): Potency 17.7828 uM; Potency 31.6228 uM
- MPHOSPH8 (M-phase phosphoprotein 8): Potency 19.9526 uM
- POLI (DNA polymerase iota): Potency 14.1254 uM
- PTGER2 (prostaglandin E receptor 2)
